anterograde axonal protein transport
Homo sapiens, Harmonizome dataset GO Biological Process Annotations 2025

Link: http://amigo.geneontology.org/amigo/term/GO:0099641
Set type: biological process
Association: gene-biological process associations from curated gene annotations
Measurement: association by literature curation

Genes (8):
- HSPB1 (heat shock protein family B (small) member 1)
- KIF5A (kinesin family member 5A)
- KIF5B (kinesin family member 5B)
- KIF5C (kinesin family member 5C)
- MAPK8IP3 (mitogen-activated protein kinase 8 interacting protein 3)
- METAP1 (methionyl aminopeptidase 1)
- MPP2 (MAGUK p55 scaffold protein 2)
- RAB27B (RAB27B, member RAS oncogene family)
